# epoxide hydrolase activity

Organism: Saccharomyces cerevisiae S288C
Source: Gene Ontology annotations
Aspect: molecular function
Evidence codes: EXP inferred from experiment; IBA biological aspect of ancestor; IDA direct assay; IEA electronic annotation

Catalysis of the reaction: an epoxide + H2O = an ethanediol.

Genes annotated directly (2):
- YNR064C (epoxide hydrolase): enables, IDA PMID:15769598; IBA
- LAP2 (bifunctional aminopeptidase/epoxide hydrolase): enables, IDA PMID:10574934; EXP PMID:21146536; IEA; IBA

Identifier: GO:0004301
Parent terms: is a ether hydrolase activity
